Disease: isolated sulfite oxidase deficiency
Species: Xenopus tropicalis
Database: Alliance of Genome Resources disease annotations
Description: An inherited metabolic disorder characterized by increased sulfite in the urine with markedly decreased inorganic sulfate excretion and resulting in variable phenotypes ranging from severe early onset disease to late-onset, milder disease that has material basis in homozygous or compound heterozygous mutation in SUOX on 12q13.2.
Identifier: DOID:0111270
Synonyms: sulfite oxidase deficiency; sulfocysteinuria; SUOX-RELATED DISORDER
Parent terms: is a autosomal recessive disease; is a amino acid metabolic disorder
Evidence codes: IEA electronic annotation

Associated genes (1):
- suox (sulfite oxidase): implicated via orthology, IEA based on SUOX (Hsa), shop (Dme)
